Gene set: Anorectal Malformations
Species: Homo sapiens
Database: Enrichr library DisGeNET
Set type: genes associated with a disease
Resource: https://www.disgenet.org

Genes (21):
TERC, NUFIP2, TINF2, WRAP53, CTC1, PIGV, NOP10, FREM1, NHP2, LHFPL5, MNX1, WIF1, DKC1, PARN, MYH14, FGFR2, TERT, ARMC9, USB1, SHH, RTEL1
